Organism: Homo sapiens
Source: Probes & Drugs

Targets (4):
- FTL (ferritin light chain): biochemical pActivity 4.4
- KMT2A (lysine methyltransferase 2A): biochemical pActivity 4.8
- MEN1 (menin 1): biochemical pActivity 4.8
- RORC (RAR related orphan receptor C): biochemical pActivity 4.45

Compound: DODINE
